cellular response to extracellular stimulus (GO:0031668)
Rattus norvegicus, miEAA, GO Annotations indirect mature

microRNAs (1):
rno-miR-378a-3p
